# B cell, Bladder

Organism: Homo sapiens
Source: CellMarker 2.0
Tissue: Bladder
Condition: normal

Marker genes (2):
- CD79A (CD79a molecule): experiment (PMID 31462402)
- MZB1 (marginal zone B and B1 cell specific protein): experiment (PMID 31462402)

Cell Ontology: CL:0000236
Papers: Single-Cell Transcriptomic Map of the Human and Mouse Bladders. Journal of the American Society of Nephrology : JASN 2019 (PMID 31462402)
